Organism: Danio rerio
Source: FishEnrichr library GO Biological Process GeneRIF Predicted zscore
Set type: genes predicted for the term from their co-expression with genes already linked to it

Genes (75):
- furina (furin, paired basic amino acid cleaving enzyme a)
- ano1a (anoctamin 1, calcium activated chloride channel a)
- aqp3a (aquaporin 3a)
- jag2b (jagged canonical Notch ligand 2b)
- jupa (junction plakoglobin a)
- inppl1a (inositol polyphosphate phosphatase like 1a)
- gfi1ab (growth factor independent 1A transcription repressor b)
- tbx2b (T-box transcription factor 2b)
- akt2 (AKT serine/threonine kinase 2)
- cav1 (caveolin 1)
- jag1b (jagged canonical Notch ligand 1b)
- dio1 (iodothyronine deiodinase 1)
- hsd17b4 (hydroxysteroid 17-beta dehydrogenase 4)
- klf6a (KLF transcription factor 6a)
- optn (optineurin)
- plxnb2a.1 (plexin b2a, tandem duplicate 1)
- erbb3b (erb-b2 receptor tyrosine kinase 3b)
- myo1b (myosin IB)
- tm4sf4 (transmembrane 4 L six family member 4)
- smpd2a (sphingomyelin phosphodiesterase 2a)
- col12a1b (collagen, type XII, alpha 1b)
- creb3l2 (cAMP responsive element binding protein 3 like 2)
- slco1d1 (solute carrier organic anion transporter family, member 1D1)
- ush1c (Usher syndrome 1C)
- kitlga (kit ligand a)
- tp63 (tumor protein p63)
- erbb2 (erb-b2 receptor tyrosine kinase 2)
- tm4sf5 (transmembrane 4 L six family member 5)
- tp53bp2a (tumor protein p53 binding protein, 2a)
- kita (KIT proto-oncogene, receptor tyrosine kinase a)
- abcc4 (ATP binding cassette subfamily C member 4 (PEL blood group))
- prkar1aa (protein kinase, cAMP-dependent, regulatory, type I, alpha (tissue specific extinguisher 1) a)
- kdm6ba (lysine demethylase 6Ba)
- sdc2 (syndecan 2)
- lrp5 (low density lipoprotein receptor-related protein 5)
- net1 (neuroepithelial cell transforming 1)
- met (MET proto-oncogene, receptor tyrosine kinase)
- col1a1b (collagen, type I, alpha 1b)
- cdo1 (cysteine dioxygenase, type I)
- vclb (vinculin b)
- slc26a2 (solute carrier family 26 member 2)
- scn1ba (sodium channel, voltage-gated, type I, beta a)
- fabp1b.1 (fatty acid binding protein 1b, tandem duplicate 1)
- col18a1a (collagen type XVIII alpha 1 chain a)
- cd2ap (CD2 associated protein)
- ptgdsb.1 (prostaglandin D2 synthase b, tandem duplicate 1)
- myo1ea (myosin IEa)
- apoa4b.1 (apolipoprotein A4 b, tandem duplicate 1)
- cldnb (claudin b)
- col12a1a (collagen, type XII, alpha 1a)
- lum (lumican)
- cavin1b (caveolae associated protein 1b)
- ihha (Indian hedgehog signaling molecule a)
- cd36 (CD36 molecule (CD36 blood group))
- cers2b (ceramide synthase 2b)
- erbb3a (erb-b2 receptor tyrosine kinase 3a)
- cxadr (CXADR cell adhesion molecule)
- onecutl (one cut domain, family member, like)
- myh9a (myosin, heavy chain 9a, non-muscle)
- grhl1 (grainyhead like transcription factor 1)
- tfap2c (transcription factor AP-2 gamma (activating enhancer binding protein 2 gamma))
- mthfd1b (methylenetetrahydrofolate dehydrogenase (NADP+ dependent) 1b)
- cyp3a65 (cytochrome P450, family 3, subfamily A, polypeptide 65)
- pals1a (protein associated with LIN7 1, MAGUK p55 family member a)
- lrrk2 (leucine-rich repeat kinase 2)
- rab11a (RAB11a, member RAS oncogene family)
- slc34a2a (solute carrier family 34 member 2a)
- foxo1a (forkhead box O1 a)
- osbpl2b (oxysterol binding protein-like 2b)
- myo1cb (myosin Ic, paralog b)
- fabp2 (fatty acid binding protein 2, intestinal)
- canx (calnexin)
- dyrk2 (dual specificity tyrosine phosphorylation regulated kinase 2)
- piezo1 (piezo type mechanosensitive ion channel component 1 (Er blood group))
- asah2 (N-acylsphingosine amidohydrolase 2)

Set: Golgi to plasma membrane protein transport (GO:0043001)
